microRNA set: Zfp583
Species: Mus musculus
Database: miEAA, miRTarBase mature

microRNAs (3):
mmu-miR-488-3p, mmu-miR-340-5p, mmu-let-7b-5p
